# Rab protein signal transduction

Organism: Homo sapiens
Source: Gene Ontology annotations
Aspect: biological process
Evidence codes: IBA biological aspect of ancestor; IEA electronic annotation; IMP mutant phenotype; ISS sequence or structural similarity

An intracellular signaling cassette in which a small monomeric GTPase of the Rab subfamily relays a signal.

Genes annotated directly (3):
- GDI1 (GDP dissociation inhibitor 1): involved in, ISS
- EXPH5 (exophilin 5): involved in, IMP PMID:19966785; IBA
- RAB3GAP1 (RAB3 GTPase activating protein catalytic subunit 1): involved in, ISS (occurs in brain; has input RAB3A)

Genes annotated directly: involved in, IEA (14):
MICALL2, RAB12, RAB15, RAB21, RAB30, RAB33A, RAB33B, RAB35, RAB39A, RAB39B, RAB4A, RAB4B, RAB9A, RAB9B

Identifier: GO:0032482
Parent terms: is a small GTPase-mediated signal transduction
